Compound: OXYBENZONE
Species: Homo sapiens
Database: DGIdb

Targets (4):
- ALDH1A1 (aldehyde dehydrogenase 1 family member A1): DTC
- CYP1A2 (cytochrome P450 family 1 subfamily A member 2): DTC
- HPGD (15-hydroxyprostaglandin dehydrogenase): DTC
- HTT (huntingtin): DTC
